# PMC6766969-PATH-249-90-s005.xlsx-S1 b-Supplementary Table S1 B Top 100 Upregulated And Downregulated Genes In TAF15-NR4A3 Vs EWSR1-NR4A3 EMC NR4A3

Organism: Homo sapiens
Source: Enrichr library Rummagene transcription factors
Set type: gene sets mined from supplementary tables of open-access papers
Resource: https://rummagene.com/

Genes (98):
- DCX (doublecortin)
- SLC1A3 (solute carrier family 1 member 3)
- AFF2 (ALF transcription elongation factor 2)
- ERBB4 (erb-b2 receptor tyrosine kinase 4)
- PLXNA4 (plexin A4)
- APC2 (APC regulator of Wnt signaling pathway 2)
- FAM181B (family with sequence similarity 181 member B)
- NEFH (neurofilament heavy chain)
- POSTN (periostin)
- PSD (pleckstrin and Sec7 domain containing)
- ENOX1 (ecto-NOX disulfide-thiol exchanger 1)
- BSN (bassoon presynaptic cytomatrix protein)
- KCNK3 (potassium two pore domain channel subfamily K member 3)
- PKNOX2 (PBX/knotted 1 homeobox 2)
- GRM4 (glutamate metabotropic receptor 4)
- MAST1 (microtubule associated serine/threonine kinase 1)
- FABP5P3 (fatty acid binding protein 5 pseudogene 3)
- DPYSL4 (dihydropyrimidinase like 4)
- RAP1GAP (RAP1 GTPase activating protein)
- STX1A (syntaxin 1A)
- B3GAT1 (beta-1,3-glucuronyltransferase 1)
- KIF5C (kinesin family member 5C)
- CELF4 (CUGBP Elav-like family member 4)
- SYN1 (synapsin I)
- CRACD (capping protein inhibiting regulator of actin dynamics)
- DCLK1 (doublecortin like kinase 1)
- OGDHL (oxoglutarate dehydrogenase L)
- SCG3 (secretogranin III)
- MYO16 (myosin XVI)
- CBX2 (chromobox 2)
- DISP2 (dispatched RND transporter family member 2)
- CDKL4 (cyclin dependent kinase like 4)
- XKR4 (XK related 4)
- APLP1 (amyloid beta precursor like protein 1)
- STMN3 (stathmin 3)
- PCDH11X (protocadherin 11 X-linked)
- SRRM3 (serine/arginine repetitive matrix 3)
- BMPER (BMP binding endothelial regulator)
- EDA (ectodysplasin A)
- L1CAM (L1 cell adhesion molecule)
- SOCS2 (suppressor of cytokine signaling 2)
- ST8SIA1 (ST8 alpha-N-acetyl-neuraminide alpha-2,8-sialyltransferase 1)
- SOX6 (SRY-box transcription factor 6)
- AP3B2 (adaptor related protein complex 3 subunit beta 2)
- GPRIN1 (G protein regulated inducer of neurite outgrowth 1)
- DUOX1 (dual oxidase 1)
- FABP5 (fatty acid binding protein 5)
- SEZ6L2 (seizure related 6 homolog like 2)
- VAV3 (vav guanine nucleotide exchange factor 3)
- FBXO34 (F-box protein 34)
- RUNDC3A (RUN domain containing 3A)
- BRSK2 (BR serine/threonine kinase 2)
- TSPAN18 (tetraspanin 18)
- PHF21B (PHD finger protein 21B)
- GNG4 (G protein subunit gamma 4)
- GSG1L (GSG1 like)
- C1QL1 (complement C1q like 1)
- UNC13A (unc-13 homolog A)
- TMEM229B (transmembrane protein 229B)
- DUOXA1 (dual oxidase maturation factor 1)
- VASH2 (vasohibin 2)
- TAGAP (T cell activation RhoGTPase activating protein)
- CELSR3 (cadherin EGF LAG seven-pass G-type receptor 3)
- CILP2 (cartilage intermediate layer protein 2)
- PRKCQ (protein kinase C theta)
- PCDHB3 (protocadherin beta 3)
- SCG2 (secretogranin II)
- NALF2 (NALCN channel auxiliary factor 2)
- MANEAL (mannosidase endo-alpha like)
- DBNDD1 (dysbindin domain containing 1)
- DTX1 (deltex E3 ubiquitin ligase 1)
- PCDHA1 (protocadherin alpha 1)
- SEZ6 (seizure related 6 homolog)
- GDAP1 (ganglioside induced differentiation associated protein 1)
- PCDH7 (protocadherin 7)
- PIANP (PILR alpha associated neural protein)
- CACNA1B (calcium voltage-gated channel subunit alpha1 B)
- DUOX2 (dual oxidase 2)
- NEGR1 (neuronal growth regulator 1)
- HMGA1 (high mobility group AT-hook 1)
- C1QL4 (complement C1q like 4)
- SIM2 (SIM bHLH transcription factor 2)
- PCDH11Y (protocadherin 11 Y-linked)
- UNC79 (unc-79 subunit of NALCN channel complex)
- KIAA1549L (KIAA1549 like)
- SCGN (secretagogin, EF-hand calcium binding protein)
- PAX6 (paired box 6)
- PRMT8 (protein arginine methyltransferase 8)
- ADCY1 (adenylate cyclase 1)
- NOVA2 (NOVA alternative splicing regulator 2)
- ASTN1 (astrotactin 1)
- FRMPD1 (FERM and PDZ domain containing 1)
- EPHB3 (EPH receptor B3)
- CAMKV (CaM kinase like vesicle associated)
- FRZB (frizzled related protein)
- EML5 (EMAP like 5)
- HS6ST3 (heparan sulfate 6-O-sulfotransferase 3)
- PLEKHH1 (pleckstrin homology, MyTH4 and FERM domain containing H1)

Study: PMC6766969
